# TCELL PIIND4X FESKE FIG4

Organism: Homo sapiens
Source: SignatureDB (Staudt laboratory)

Genes (88):
- CRYBG1
- AIM2
- BAG3
- BCAR3
- BCL2A1
- BIRC3
- BTG2
- BZW1
- CCL3
- CCL4
- CD200
- CD4
- CD44
- CD69
- CD83
- CDK6
- CDKN1A
- CFLAR
- CSF1
- CSF2
- CTLA4
- DUSP6
- AGO2
- ELL2
- EVI2A
- FAM3C
- FASLG
- FOS
- FOSL2
- FOXP1
- GADD45B
- GEM
- GPR183
- IER3
- IL10
- IL13RA1
- IL2
- IL21R
- IL4
- CXCL8
- INSIG1
- IRF4
- ITGA6
- KITLG
- KLF10
- LARP1B
- LIF
- LRRC8B
- MAOA
- MAPK1
- MIR155HG
- MYC
- NAMPT
- NFKB1
- NFKBIA
- NFKBIE
- NIPA2
- NOLC1
- NR4A3
- ODC1
- PELI1
- PGAM1
- PMAIP1
- POU2F2
- PPP1R15B
- QSOX1
- RAN
- RHOH
- RNF19A
- RUNX3
- SESN3
- SGK1
- SIAH2
- SLA
- SLAMF1
- SNX9
- SPI1
- STARD4
- TAGAP
- TESK1
- TFRC
- TIMP1
- TMCC2
- TNF
- TRPM1
- ZBED2
- ZFP36L1
- ZNF202
